Organism: Bos taurus
Source: Gene Ontology annotations
Aspect: biological process
Evidence codes: IBA biological aspect of ancestor; IEA electronic annotation; ISS sequence or structural similarity

Genes annotated directly (4):
- HSPA9 (heat shock protein family A (Hsp70) member 9): involved in, ISS; IBA; IEA
- CIAO3: involved in, IEA; ISS; IBA
- NUBP1: involved in, IEA; ISS; IBA
- F1MIR1: involved in, IBA

Genes annotated directly: involved in, IEA (8):
- ABCB7 (ATP binding cassette subfamily B member 7)
- HSCB
- ISCU
- LOC533308
- NDOR1 (NADPH dependent diflavin oxidoreductase 1)
- NFS1 (NFS1 cysteine desulfurase)
- NFU1
- NUBPL

Genes annotated directly: involved in, IEA; IBA (7):
- CIAO1
- CIAPIN1 (cytokine induced apoptosis inhibitor 1)
- FXN (frataxin)
- ISCA1
- ISCA2
- LYRM4 (LYR motif containing 4)
- NUBP2

Further genes annotated to more specific terms (2):
FDX2, NDUFAB1

GO term: iron-sulfur cluster assembly
The incorporation of iron and exogenous sulfur into a metallo-sulfur cluster.
Identifier: GO:0016226
Synonyms: iron-sulphur cluster assembly
Parent terms: is a metallo-sulfur cluster assembly
Child terms with annotated genes: [2Fe-2S] cluster assembly (6); [4Fe-4S] cluster assembly (6)
